Organism: Homo sapiens
Source: miEAA, miRBase Seed family mature

microRNAs (1):
- hsa-miR-3664-5p

microRNA set: ACUCUGU
